# abnormal glucose tolerance

Organism: Rattus norvegicus
Source: Rat Genome Database, Mammalian Phenotype annotations

deviation from the normal response to oral consumption or intravenous injection of specified amounts of glucose; measured by determining whole blood or plasma sugar level in a fasting state before and after taking glucose at specified intervals

Genes whose perturbation gives this phenotype (1):
- Lepr (leptin receptor): PMID:16772326

Further genes annotated to more specific terms (9):
- Dpp4 (dipeptidylpeptidase 4)
- Ldlr (low density lipoprotein receptor)
- Pparg (peroxisome proliferator-activated receptor gamma)
- Wfs1 (wolframin ER transmembrane glycoprotein)
- Abcc8 (ATP binding cassette subfamily C member 8)
- Ghrh (growth hormone releasing hormone)
- Tbc1d4 (TBC1 domain family, member 4)
- Zbtb16 (zinc finger and BTB domain containing 16)
- Glp1r (glucagon-like peptide 1 receptor)

Identifier: MP:0005291
Parent terms: is a abnormal glucose homeostasis
Child terms with annotated genes: improved glucose tolerance (4); impaired glucose tolerance (6)
